Organism: Danio rerio
Source: FishEnrichr library GO Biological Process 2018
Set type: genes annotated to a Gene Ontology biological process

Genes (9):
capzb, si:ch211-203d1, ssh1a, ssh1b, ssh2a, ssh2b, twf1b, twf2, twf2b

Gene list: regulation of lamellipodium assembly (GO:0010591)
